Organism: Homo sapiens
Source: Enrichr library ARCHS4 Kinases Coexp
Set type: genes whose expression correlates most with the named gene across public RNA-seq samples
Resource: http://amp.pharm.mssm.edu/archs4

Genes (299):
ABHD17A, AC004980.7, AKT1, AKT1S1, ANAPC2, ANXA11, AP1S1, AP2A2, AP3D1, APH1A, ARHGDIA, ATF4, ATOSB, ATXN7L3, AUP1, AXIN1, BAK1, BAX, BBC3, BCL2L1, BRD2, BRI3, C19orf53, C1orf122, C6orf47,
CAPN1, CAPNS1, CBX8, CCDC71, CCR10, CD63, CDC34, CDC37, CDIPT, CDKL4, CENPB, CHCHD4P3, CHMP4B, CHTF8, CIMAP1B, CLTB, CNIH2, CORO1B, CPTP, CSK, CSNK1D, CSNK1G2, CTD-2206N4.4, CTDNEP1, CTDSP1,
CTXN1, DAPK3, DAZAP1, DBNL, DCAF15, DDAH2, DDX49, DEXI, DLST, DNAJB2, DNAJC5, DTX3, DUS1L, ECI1, EGLN2, EHD1, EMD, EML3, ERF, ERGIC1, FAM174C, FAM89B, FBRS, FBXL19, FBXW5,
FIMP1, FZR1, GADD45B, GBA1, GIPC1, GNAI2, GNB2, GNG8, GORASP1, GRINA, GRK6, GTPBP6, GUK1, H1-10, H2AJ, HCFC1R1, HDAC10, HDGF, HEXIM2, HIRA, HNRNPUL2, IER5, IL21R, IMPDH1, INO80E,
IQCE, IRAK1, ISOC2, ISY1-RAB43, JMJD8, JOSD2, KHNYN, KIAA2013, KLF16, LASP1, LEMD2, LMF2, LRP10, LZTS2, MAP2K2, MAPKAPK2, MARK2, MARK4, MBD2, MED25, MEN1, MEPCE, METRN, MGAT1, MGAT4B,
MIDN, MKNK2, MNMIP1, MOB2, MOGS, MPND, MRPL12, MRPL41, MUC20P1, MXD4, MYO5BP2, NACAD, NACC1, NADK, NAGLU, NAT14, NDUFS7, NELFB, NOP53, NOP9, NUCB1, OAZ1, OGFR, PACS1, PACSIN2,
PBX2, PCYT2, PDAP1, PES1, PEX14, PFDN6, PGAP6, PHB2, PHC2, PIK3R2, PIP5K1C, PITPNM1, PKN1, POLD4, POLRMT, POU2F2, PPDPF, PPP1R12C, PPP1R14B, PPP6R1, PRKCSH, PRPF19, PRR7, PTPA, RAB1B,
RAB35, RAB36, RAB41, RAB5C, RABAC1, RABL6, RARA, REEP2, REPIN1, RGL2, RIC8A, RNF187, RNPEP, RNPEPL1, RP11-253E3.1, RP11-438P9.1, RP11-90O23.1, RP3-399J4.2, RPL28, RPL32, RPL36, RPL7A, RPLP0, RPS10, RPS11,
RPS19BP1, RPS2, RPS20P24, RPS6KA4, RPS6KB2, RPS9, RRAS, RXRA, SAT2, SBNO2, SBSPON, SCAF1, SCYL1, SELENOO, SENP3, SEPTIN9, SGSM3, SH3BP5L, SHISA5, SLC16A3, SLC2A4RG, SLC35A2, SLC38A10, SLC39A7, SLC9A8,
SMARCD2, SNAPC2, SPSB2, SSNA1, STAT6, STK11, STK40, STRN4, STUB1, STX10, STX5, SUPT4H1, SURF1, SYVN1, SZRD1, TAF10, TAGLN2, TAOK2, TFE3, TKT, TLE5, TMBIM1, TMED9, TMEM250, TMEM259,
TMUB1, TRAF3, TRAF4, TRAF7, TRAPPC14, TRAPPC2L, TRIM8, TSEN34, TSPAN17, TSPO, TUBGCP2, TYK2, U2AF2, UBA52, UBALD2, UBE2E1, UBE2M, UBE2Q1, UBE2R2, UBTD1, UBXN6, UNCX, UPF1, UQCRBP1, USF2,
USP5, VASP, VPS37D, WASH7P, WBP1, WDR81, WDTC1, WIPI2, WRAP53, YKT6, ZBTB22, ZBTB40, ZBTB7B, ZFAND3, ZFPM1, ZFYVE19, ZMAT2, ZNF205, ZNF316, ZNF598, ZNF646, ZNF768, ZNF787, ZSCAN1

Set: STK16 human kinase ARCHS4 coexpression
